# brimonidine

Organism: Homo sapiens
Source: DrugCentral

Targets (7):
- ADRA1A (adrenoceptor alpha 1A): pKi 5.55; gpcr
- ADRA1B (adrenoceptor alpha 1B): pKi 5.27; gpcr
- ADRA1D (adrenoceptor alpha 1D): pKi 6.073; gpcr
- ADRA2A (adrenoceptor alpha 2A): agonist; mechanism of action; pEC50 8.387; gpcr
- ADRA2B (adrenoceptor alpha 2B): agonist; mechanism of action; pEC50 7.26; gpcr
- ADRA2C (adrenoceptor alpha 2C): agonist; mechanism of action; pEC50 8.469; gpcr
- HTR1A (5-hydroxytryptamine receptor 1A): pKi 5.836; gpcr
